microRNA set: negative regulation of interferon-gamma production
Species: Homo sapiens
Database: miEAA, miRPathDB GO Biological process mature

microRNAs (1):
hsa-miR-138-5p
